Phenotype: pseudohyphal growth: decreased
Species: Saccharomyces cerevisiae S288C
Database: Saccharomyces Genome Database phenotype annotations
Description: Growth in a pattern that occurs in conditions of nitrogen limitation and abundant fermentable carbon source. Cells become elongated, switch to a unipolar budding pattern, remain physically attached to each other, and invade the growth substrate.
Child terms with annotated genes: pseudohyphal growth: decreased (ammonium sulfate) (1)

Genes whose perturbation gives this phenotype (58):
- ARG82 (inositol polyphosphate multikinase): null, homozygous diploid, low nitrogen (SLAD), decreased surface pseudohyphal filamentation relative to wt on low nitrogen SLAD media PMID:29939992
- BUD6 (formin-mediated actin nucleation enhancer): null, homozygous diploid PMID:24603354
- CAF20 (Caf20p): null, homozygous diploid, nitrogen limitation PMID:17083129
- CLN1 (cyclin CLN1): null, homozygous diploid, nitrogen starvation medium (SLAD), significant defect; chains of round cells with rare stubby filaments; cln2 null increases severity PMID:10581264
- CLN3 (cyclin CLN3): activation, homozygous diploid, nitrogen starvation medium (SLAD), small round cell morphology PMID:10581264
- DAL80 (Dal80p): null, homozygous diploid, SLAD medium PMID:9832522
- DBR1 (RNA lariat debranching enzyme): unspecified, homozygous diploid, nitrogen starvation medium (SLAD) PMID:9055077
- DFG5 (putative mannan endo-1,6-alpha-mannosidase): unspecified, homozygous diploid, nitrogen starvation medium (SLAD) PMID:9055077
- DHH1 (DExD/H-box ATP-dependent RNA helicase DHH1): conditional, homozygous diploid, nitrogen starvation (SLAD) | permissive temperature (30°C), significant defects in pseudohyphal colony morphology and agar invasive growth PMID:32989641; reduction of function, homozygous diploid, nitrogen starvation (SLAD), mild filamentation and agar invasive growth defects PMID:32989641; reduction of function, homozygous diploid, nitrogen starvation (SLAD), defect in pseudohyphal colony morphology with an unusual colony edge PMID:32989641
- DIF1 (Dif1p): null, classical genetics, moderate carbon stress; 0.2% dextrose PMID:21369983
- DOM34 (ribosome dissociation factor DOM34): null, homozygous diploid PMID:9584085
- DOT6 (Dot6p): null, homozygous diploid, SLAD medium PMID:9832522
- EAP1 (Eap1p): null, homozygous diploid, nitrogen limitation PMID:17083129
- FIG1 (Fig1p): null, homozygous diploid PMID:10637301
- FKH2 (forkhead family transcription factor FKH2): overexpression, classical genetics, nitrogen starvation medium (SLAD) PMID:10894548
- GCN2 (serine/threonine-protein kinase GCN2): null, homozygous diploid, nitrogen limitation PMID:17083129
- GCN4 (amino acid starvation-responsive transcription factor GCN4): null, homozygous diploid, nitrogen limitation PMID:17083129
- GCN5 (histone acetyltransferase GCN5): null, homozygous diploid, SLAD PMID:17999676
- GPA2 (guanine nucleotide-binding protein subunit alpha): dominant negative, homozygous diploid, SLAD medium, inhibits pseudohyphal differentiation in wildtype diploids PMID:9384580; null, homozygous diploid, SLAD medium PMID:9384580
- GPB1 (Gpb1p): overexpression, homozygous diploid, SLAD medium PMID:12150916
- GPB2 (Gpb2p): overexpression, homozygous diploid, SLAD medium PMID:12150916
- HAP4 (transcription factor HAP4): null, homozygous diploid, nitrogen starvation medium (SLAD) PMID:23223039
- HEF3 (translation elongation factor EF-3): null, homozygous diploid, SLAD medium (synthetic low ammonium sulfate with dextrose) PMID:22043304
- HSL7 (protein arginine N-methyltransferase): overexpression, homozygous diploid, nitrogen starvation medium (SLAD) PMID:10411908
- HUG1 (Hug1p): null, classical genetics, moderate carbon stress; 0.2% dextrose PMID:21369983
- ITR1 (myo-inositol transporter ITR1): null, homozygous diploid PMID:24603354
- KAP123 (karyopherin KAP123): null, homozygous diploid, SLAD medium (synthetic low ammonium sulfate with dextrose) PMID:22043304
- KCS1 (inositol polyphosphate kinase KCS1): null, homozygous diploid, low nitrogen (SLAD), decreased surface pseudohyphal filamentation relative to wt on low nitrogen SLAD media PMID:29939992
- KSP1 (putative serine/threonine protein kinase KSP1): null, homozygous diploid, SLAD medium (synthetic low ammonium sulfate with dextrose) PMID:22043304; reduction of function, homozygous diploid, SLALD, Surface filamentation phenotype also evident under pseudohyphal growth conditions of limited nitroge PMID:31455721
- MDS3 (Mds3p): null, homozygous diploid PMID:24603354
- MEP2 (ammonium permease MEP2): null, homozygous diploid, SLAD medium PMID:9832522
- MGA1 (Mga1p): null, homozygous diploid, SLAD medium PMID:9832522; null, homozygous diploid, nitrogen starvation medium (SLAD) PMID:23223039
- MKS1 (Mks1p): null, homozygous diploid, SLAD medium (synthetic low ammonium sulfate with dextrose) PMID:22043304
- MSS11 (Mss11p): null, homozygous diploid, SLAD medium PMID:9832522
- NPR3 (Npr3p): null, homozygous diploid PMID:24603354
- PDA1 (pyruvate dehydrogenase (acetyl-transferring) subunit E1 alpha): null, homozygous diploid PMID:24603354
- PEA2 (Pea2p): unspecified, homozygous diploid, nitrogen starvation medium (SLAD) PMID:9055077
- PHD1 (Phd1p): null, homozygous diploid, SLAD medium PMID:9832522
- PTP1 (tyrosine protein phosphatase PTP1): overexpression, classical genetics PMID:21460040
- RDI1 (Rdi1p): null, homozygous diploid, low nitrogen PMID:18417612
- RHO5 (Rho family GTPase RHO5): null, homozygous diploid, nitrogen starvation medium (SLAD) PMID:23223039
- RPL22A (60S ribosomal protein eL22 RPL22A): null, classical genetics PMID:27478489
- RSC1 (RSC subunit protein RSC1): null, homozygous diploid, SLAD PMID:17999676
- RSR1 (Ras family GTPase RSR1): dominant negative, heterozygous diploid, nitrogen starvation (SPHD) PMID:1547504
- SFG1 (Sfg1p): null, homozygous diploid, SLAD medium, pseudohyphal growth strongly inhibited PMID:16289536
- SHO1 (osmosensor SHO1): null, homozygous diploid, nitrogen starvation medium (SLAHD), 92.5% of colonies lacked pseudohypae compared to 31.5% of colonies in wt cells PMID:9744864
- SKS1 (putative serine/threonine protein kinase SKS1): null, homozygous diploid PMID:24603354
- SML1 (ribonucleotide reductase inhibiting protein SML1): null, classical genetics, moderate carbon stress; 0.2% dextrose PMID:21369983
- SPA2 (Spa2p): unspecified, homozygous diploid, nitrogen starvation medium (SLAD) PMID:9055077
- SPH1 (Sph1p): null, homozygous diploid, nitrogen starvation PMID:9443897
- STE12 (homeodomain family transcription factor STE12): unspecified, homozygous diploid, nitrogen starvation medium (SLAD) PMID:9055077
- SUT2 (Sut2p): overexpression, homozygous diploid, nitrogen starvation medium (SLAD) PMID:26448198
- TEC1 (Tec1p): unspecified, homozygous diploid, nitrogen starvation medium (SLAD) PMID:9055077; null, homozygous diploid, SLAD medium PMID:9832522
- TPS1 (alpha,alpha-trehalose-phosphate synthase (UDP-forming) TPS1): null, classical genetics, SLAD PMID:35908239
- URE2 (glutathione peroxidase): null, homozygous diploid, SLAD medium PMID:9832522
- VIP1 (inositol polyphosphate kinase VIP1): null, heterozygous diploid, SLADH medium, severely impaired PMID:20624911; overexpression, homozygous diploid, low nitrogen (SLAD), reduced surface-spread pseudohyphal filamentation relative to wt on low nitrogen SLAD media PMID:29939992
- WHI3 (mRNA-binding protein WHI3): null, homozygous diploid, nitrogen starvation medium (SLAD) PMID:11691832
- XBP1 (Xbp1p): null, homozygous diploid, low ammonium PMID:11340165

Further genes annotated to more specific terms (1):
CSR2
